Organism: Homo sapiens
Source: ChEA3 tissue library, upper GI
Content: genes co-expressed with the factor in samples of this tissue

Co-expressed genes (300):
HELT, RP11-603J24.7, TTR, RP11-366M4.15, ACSL1, BP-2168N6.3, HINT1P1, TMIGD1, UCN3, TSEN15P1, SIGLEC15, CLUHP4, AURKAP1, DDX55P1, DRD1, RPL12P25, SLC38A8, RPL21P66, RPS20P5, RP11-339B21.8, RPL23AP89, RP11-170N16.1, RP11-211A18.1, JTBP1, TIMM8AP1,
FHAD1, RP11-339B9.1, AL356289.1, ARHGEF39, AC019129.1, NHLRC4, CFC1B, CFAP299, DEPP1, CCDC39, CCDC191, CCL19, AC006548.19, HMGB1P3, C12orf42, CTD-2267D19.4, ALMS1P1, CTA-242H14.1, SPEF2, TTC16, CCDC146, PMS2P6, DNAI3, BLK, AC006978.6,
NACAP5, SPAG16, CFAP263, SRL, RP11-1072C15.1, SRSF11, TRMT9B, METRN, CFAP45, AKAP8L, ZNF844, ANKRD26, CFAP53, CEP290, IGFBPL1, KIAA2012, NKX2-2, GLB1L3, CHCHD6, CFAP92, TBL1X, ZNF66, DCDC1, RP11-69M1.4, BCAS4,
CFAP36, AADACL2, BTG2, SPATA2P1, ERBB4, CRB3, HEPACAM2, LINC00933, BEND2, ABCC11, INSM1, CCDC157, VWA3B, C1orf105, GDF5, MNS1, MED12L, ANKRD11, RP11-1070A24.1, HNRNPA1P76, SLC44A5, DNAH11, VNN1, CRACDL, NEUROD1,
RP11-483G21.3, CREG2, WDR49, SPAG17, EGF, SLC35F3, RSPH4A, MORF4L1P1, RFX6, OR4A14P, ALG13, PUS1, XPC, SPRY2, MEIG1, TYR, CCDC93, PRKCG, LVRN, RP11-147L13.7, NANOS1, OVCH2, OAZ3, ERLEC1, RP11-438J1.1,
CCDC148, RP11-313P13.4, ANKRD36, ADCY1, MYO6, DNAJC3, PPP6R2, AC105402.3, MRM1, CCDC198, FAM110C, RIBC2, SLC25A41, RPGR, WDR70, PPP4R4, GHRL, GPR160, C12orf75, RPL26P19, DNAJA4, CLDN7, RP11-371A22.1, AC004953.1, PDZD7,
BTBD17, UPF2, RPL21P18, CSPP1, ANKRD45, RHPN1, NPAS4, DNAAF11, RPL34P33, ATP2C2, CFC1, CCDC181, DNAI7, BBS7, DNAAF4, KIF21A, ALKBH8, TTC29, ASAH1, RP11-481K16.2, POU3F2, AC090094.1, IK, DNAAF10, RP9P,
RP11-341D18.2, BIK, RP11-19N8.2, MEIOC, BRD7, ISL1, DNAH12, CFAP184, TSNAXIP1, NPHP4, CFAP73, RP4-620F22.3, ARL5B, NBPF9, CFAP57, CARS1, FGGY, GTPBP3, ZNF830, IGSF10, CEP152, BAIAP3, METTL25B, DYNC2I1, DNAH3,
GCC2, EMD, CYP4V2, METTL2A, CLU, PNPT1P1, VWA5B2, ABCA13, TSEN2, SCAF4, RP11-583F2.1, SUDS3, ZNF621, ABHD3, CIB1, SIGLEC11, TEX22, PTPN3, CCDC81, KDM4C, CFAP43, SSTR3, CTD-2666L21.3, NSUN5, VPS53,
HSPA6, SERPINI2, MARVELD2, KRT8P30, IFTAP, VWA3A, PPP1R1A, PATL1, CEP126, TLCD2, NEMF, MAN1A2, GTF2F1, KDM5A, RPS7P14, EIF2AK1, C16orf86, RP3-520B18.1, SMC1B, CIMIP5, SDHAF2, RPL39P34, FBXO2, ARX, C16orf46,
CRACR2A, RPS26P15, HEXIM1, ARL11, IFT56, CCDC88B, EFL1P1, ARHGAP39, FAM81B, METTL13, SMARCE1, RP11-368J21.3, BBS4, PRPF40A, SLC11A1, PPHLN1, NFE2L3P1, PANX1, OR1AB1P, SNRNP27, TRAPPC12, EP300, LBHD1, TUBA4B, SLC16A10,
CDK5RAP2, NPHP1, MAK, IRX5, HSPA8P5, ABHD1, SSTR2, TUBGCP5, NPM2, FHIT, CLCNKA, RNF8, PRR14L, C4orf33, OTUD3, RP11-486M3.3, ZNF90, GRM6, IKZF2, HMGN2P17, BRD7P2, CAMSAP1, HMGB1P20, PPTC7, FRRS1

Transcription factor: EGR4 (early growth response 4)
